striated muscle contraction (GO:0006941)
Danio rerio, FishEnrichr library GO Biological Process 2018

Set type: genes annotated to a Gene Ontology biological process

Genes (39):
mybpc3, tnnc1a, igfn1, tpm4a, septin15, tnnt2d, mylka, obsl1a, mylkb, tnnt2c, myom3, tpma, tnni2b, tpm1, mybpc1, tnnt2b, tnnt2a, bin1b, myom1b, si:rp71-17i16, tnni2a, hmcn2, tnnt3a, myom2b, myom2a,
mybpc2a, alpk3a, tnnt3b, tnnt1, mybpha, stac3, tnnc1b, mybphb, obsl1b, mybpc2b, tnnt2e, tnnc2.2, myom1a, ttn.2
